vesicle
Canis lupus familiaris, Gene Ontology annotations

Any small, fluid-filled, spherical organelle enclosed by membrane.

Identifier: GO:0031982
Parent terms: is a membrane-bounded organelle
Child terms with annotated genes: vesicle membrane (719); vesicle lumen (10); intracellular vesicle (1501); extracellular vesicle (107)
Aspect: cellular component
Further genes annotated only to more specific terms: 1538
Evidence codes: IBA biological aspect of ancestor; IEA electronic annotation; ISS sequence or structural similarity

Genes annotated directly (7):
- YKT6 (YKT6 vesicular SNARE protein): is active in, IBA
- ARHGEF2 (Rho/Rac guanine nucleotide exchange factor 2): located in, IEA; ISS
- CORO1C (coronin 1C): colocalizes with, IEA
- CEND1 (cell cycle exit and neuronal differentiation 1): colocalizes with, IEA
- CACFD1 (calcium channel flower domain containing 1): is active in, IEA
- ABCC2 (ATP binding cassette subfamily C member 2): is active in, IEA
- ACRV1 (acrosomal vesicle protein 1): is active in, IBA

Genes annotated directly: located in, IEA (58):
- A0A8I3SCQ1
- ABO (ABO, alpha 1-3-N-acetylgalactosaminyltransferase and alpha 1-3-galactosyltransferase)
- AHNAK (AHNAK nucleoprotein)
- ALS2 (alsin Rho guanine nucleotide exchange factor ALS2)
- APPL2 (adaptor protein, phosphotyrosine interacting with PH domain and leucine zipper 2)
- ATP13A2 (ATPase cation transporting 13A2)
- CAPS (calcyphosine)
- CASK (calcium/calmodulin dependent serine protein kinase)
- CD63 (CD63 molecule)
- CLEC16A (C-type lectin domain containing 16A)
- CYB561D2 (cytochrome b561 family member D2)
- DNAJC6 (DnaJ heat shock protein family (Hsp40) member C6)
- DYNC1I1 (dynein cytoplasmic 1 intermediate chain 1)
- EPS8 (EGFR pathway substrate 8, signaling adaptor)
- EPS8L1 (EPS8 signaling adaptor L1)
- EPS8L2 (EPS8 signaling adaptor L2)
- EPS8L3 (EPS8 signaling adaptor L3)
- GPRC5A (G protein-coupled receptor class C group 5 member A)
- HAS2 (hyaluronan synthase 2)
- IL1RN (interleukin 1 receptor antagonist)
- KCNE3 (potassium voltage-gated channel subfamily E regulatory subunit 3)
- KIF5B (kinesin family member 5B)
- KIF9 (kinesin family member 9)
- LAMP1 (lysosomal associated membrane protein 1)
- LGR6 (leucine rich repeat containing G protein-coupled receptor 6)
- LZTS2 (leucine zipper tumor suppressor 2)
- MVB12B (multivesicular body subunit 12B)
- NOD2 (nucleotide binding oligomerization domain containing 2)
- NPC1 (NPC intracellular cholesterol transporter 1)
- PICALM (phosphatidylinositol binding clathrin assembly protein)
- PIK3C2A (phosphatidylinositol-4-phosphate 3-kinase catalytic subunit type 2 alpha)
- PRKCZ (protein kinase C zeta)
- RAB11A (RAB11A, member RAS oncogene family)
- RAB29 (RAB29, member RAS oncogene family)
- RAB32 (RAB32, member RAS oncogene family)
- RAB38 (RAB38, member RAS oncogene family)
- RAB39B (RAB39B, member RAS oncogene family)
- RABGEF1 (RAB guanine nucleotide exchange factor 1)
- RIN3 (Ras and Rab interactor 3)
- SLC1A1 (solute carrier family 1 member 1)
- SLC24A4 (solute carrier family 24 member 4)
- SLC2A1 (solute carrier family 2 member 1)
- SLC30A7 (solute carrier family 30 member 7)
- SPRN (shadow of prion protein)
- SRI (sorcin)
- STX10 (syntaxin 10)
- STX12 (syntaxin 12)
- STX5 (syntaxin 5)
- STX6 (syntaxin 6)
- STX8 (syntaxin 8)
- SYT11 (synaptotagmin 11)
- SYT8 (synaptotagmin 8)
- TRAPPC4 (trafficking protein particle complex subunit 4)
- TSG101 (tumor susceptibility 101)
- TSPAN4 (tetraspanin 4)
- UEVLD (UEV and lactate/malate dehyrogenase domains)
- WDFY2 (WD repeat and FYVE domain containing 2)
- WDR54 (WD repeat domain 54)

Genes annotated directly: is active in, IBA | located in, IEA (18):
SLC34A2, GGTA1, DPP7, GLT6D2, GLT6D3, GBGT1, GAK, LOC100685413, SLC34A1, A3GALT2, CST3, PACRG, CD2AP, A0A8I3N0A5, SLC34A3, GIGYF2, GLT6D1, PLA2G4F
